Organism: Homo sapiens
Source: ChEA3 tissue library, lymphatic
Content: genes co-expressed with the factor in samples of this tissue

Co-expressed genes (300):
DOP1A, ZNF780A, SMG1, ZNF594, ZNF141, DMXL1, ZNF493, ZNF737, MYCBP2, SETX, ZNF441, ZNF546, ZNF814, CNTRL, ZNF439, OGA, ZNF417, SMAD2, TUT4, IKZF3, DDX6, RBM12B, ZNF510, MARCHF1, ARID1B,
CDK12, ESR2, TMEM182, MAPKAPK5, RESF1, AP000769.1, DEPDC5, ZSCAN30, ZNF708, ZFP30, MPV17L, RFX3, CCDC18, LRIG2, ZNF107, BIRC6, PTPN2P1, AKAP13, ZNF678, RBAK, EFCAB13, ZNF226, USP34, TBCK, CTD-2245F17.3,
PARP15, VPS13C, SNAPC3, STRBP, BLOC1S6, ZBTB37, SPG11, UGT8, ZNF506, ZNF12, DPY19L2P2, RIC1, CARF, KRABD5, TTC21B, ATP6V0A2, RBM26, RPAP2, ZNF525, SMG1P1, RUNDC1, MYLK3, ATP2B1, SCAF11, BOD1L1,
PDE7A, EDRF1, ZNF549, MBTD1, EFHC1, CDK13, PEX1, SMCHD1, ZNF84, GTPBP10, STX7, RP11-10O17.1, COA1, ZNF418, BTLA, BRWD1, LRCH3, LRRC37A4P, TRRAP, ZSCAN29, BTBD6P1, CATSPER2, RP11-124L9.2, MED28, ZNF782,
DDX17, NKTR, ATOSA, ZNF33BP1, CTB-133G6.1, ZFC3H1, MDN1, ATM, ZNF587P1, SECISBP2, YES1P1, COL19A1, ZNF431, MS4A1, CEP295, ATP10B, PCF11, ZNF490, MIPOL1, ZNF721, ZFP14, STK33, RBM15, NEU3, ESCO1,
AF224669.3, NDUFB4P6, ZNF714, ZDHHC21, ALG11, MTND5P5, MGA, AKAP9, SCAND2P, KRR1P1, DENND4A, RABEP1, ZNF623, ITSN2, UBR5, CSPG4P12, DNAJC10, ZNF268, B4GALNT2, BTAF1, PCM1, PNISR, INO80, SHISAL2A, FBXW7,
TTC14, NRDE2, ACSF3, ZNF875, LRRC18, ZNF37BP, HLA-DQA1, ZNF160, PGM5P2, ZNF587, AMN1, ASH1L, UBXN7, ZMYM6, BBIP1, ZNF519, ICE2, MYSM1, FAM228B, DOCK11, RP11-460N11.2, ZNF37A, ZNF559-ZNF177, CYB5R5, ZNF136,
XRCC2, NPIPB4, MS4A14, SIMC1, DMTF1, SON, DLEU1, ZNF736, TAS2R30, TTN, ERBIN, GOLGA2P5, HNRNPA1P49, GRK3, BNIP3P26, ATP9B, SLC15A2, NOPCHAP1, PFN1P2, RP1-315G1.1, ZNF528, ZNF585A, VPS13B, ALG10B, DCAF16,
INTU, RP11-564A8.8, PHF20L1, ZNF776, SLC13A4, TEX9, THADA, TRIM38, ZNF236, TBC1D8B, ZNF773, ZNF606, VPS13D, RP11-386I23.1, CEP350, ZNF621, PRP4K, TMEM161B, TPMTP2, MFN1, RP11-39E3.4, CTD-2540L5.9, ACOT11, ATR, RIMBP3C,
FSIP2, UBE3A, KIAA1328, PPM1K, KCNV1, EPM2AIP1, SHISA9, FCHSD2, KANSL1L, AC011816.1, METTL6, TAS2R3, LIMD1, ZNF717, KIAA2012, RP11-174F8.1, CHD6, ZNF253, TMC2, ASB14, KPNA5, SLC9A7, NIN, RP11-484L7.2, ZNF670-ZNF695,
MAB21L3, CYB5R4, TLR7, BANK1, MAP3K1, MRPL42, ZNF283, RP11-307A17.2, CHD2, TNRC6B, TMEM131, FRK, ZNF264, BPTF, CCDC125, PTPN2P2, OTUD4P1, PTP4A1P3, RIMBP3, RNF169, CCNT2, JMJD1C, HNRNPA1P54, POU2F1, ZNF254,
ZNF765, ZNF26, MDM4, RUFY2, ZNF24, ZNF740, UBR1, SMG1P3, CTC-281F24.3, WDFY4, ZNF419, CCNJP2, RPL21P32, NRIP2, FRYL, RP11-313J2.1, TFAP4, ORC4, ARL11, BRD10, SLF2, TTC34, POU5F2, SZT2, ZNF397

Transcription factor: ZNF780B (zinc finger protein 780B)
